# H3K36me3 MCF-7 hg19

Organism: Homo sapiens
Source: Enrichr library ENCODE Histone Modifications 2015
Set type: genes marked by a histone modification in a cell type, from ChIP-seq
Resource: http://genome.ucsc.edu/ENCODE/downloads.html

Genes (1394):
ABCA10, ABCB6, ABCF3, ABHD11, ABHD16B, ABT1, ACKR4, ACTB, ACTG1, ADAMTS13, ADNP, ADPRHL1, ADRM1, AGER, AHRR, AHSA1, AKAP17A, AKAP8, ALDOC, ALYREF, AMH, AMIGO2, AMIGO3, AMOTL2, ANAPC11,
ANGPTL7, ANGPTL8, ANKRD23, ANKRD30BL, ANKRD52, AOC2, AP1G2, AP2M1, AP4M1, AP5B1, AP5S1, APEX1, APRT, ARAF, ARAP1, ARF6, ARFGAP2, ARFRP1, ARHGAP30, ARHGAP35, ARMCX3, ARPC4, ARPC4-TTLL3, ARRDC1-AS1, ASMT,
ATF4, ATP5F1B, ATP5F1E, ATP5MC3, ATP5ME, ATP5MF, ATP5MF-PTCD1, ATP6V0B, ATXN7, AUP1, AURKAP1, B3GALT4, B4GALT2, BACE1-AS, BAG5, BANF1, BANP, BAZ2A, BCAS2, BCAS4, BCKDK, BICDL3P, BIN3-IT1, BLTP2, BNIPL,
BOD1, BRD1, BRD9, BRICD5, BRWD1, BSCL2, BTD, BTG1, BTN2A1, BUB3, BUD31, C10orf95, C18orf32, C1orf122, C1orf226, C1orf35, C20orf204, C2orf76, C6orf62, C9orf43, C9orf78, CACNG4, CAD, CALHM2, CALML4,
CALR, CASKIN2, CATSPER4, CATSPERQ, CBX2, CBX5, CBX8, CCDC106, CCDC107, CCDC125, CCDC17, CCDC89, CCDC97, CCN1, CCNL1, CCNL2, CCT2, CCT4, CCT6A, CD2BP2, CD63, CD68, CDCA5, CDH24, CDIPT,
CDK16, CDK4, CDK9, CDKN1B, CDKN2AIP, CDT1, CDV3, CELSR1, CELSR2, CENPB, CEP15, CEP95, CFAP119, CFAP141, CFAP251, CFAP44, CFL1, CHD1, CHD2, CHML, CHST14, CIDEB, CIRBP, CIRBP-AS1, CITED2,
CLASRP, CLDN15, CLDND1, CLHC1, CNOT12, COPS6, COX5B, COX7C, COX8A, CPSF7, CROCCP2, CRTC2, CSAD, CSKMT, CSNK1A1, CSNK1D, CSTB, CSTF2, CSTF2T, CTSL, CUL7, CYB561D1, CYC1, CYCSP52, CYP27B1,
CYREN, CYTH2, DAZAP2, DBI, DBNL, DBR1, DDAH2, DDI2, DDIT3, DDIT4, DDX39B, DDX41, DDX5, DDX56, DELE1, DENND2D, DENND4B, DGCR11, DHCR7, DHPS, DHRS1, DIAPH1, DIDO1, DKFZP586I1420, DKK1,
DNAH3, DNAJB1, DNAJB14, DNAJC19, DND1, DNPEP, DOK3, DPH3P1, DPM2, DQX1, DSCAM-AS1, DUSP1, DVL2, DXO, DYNLL2, DYRK1B, E2F6, EBLN2, ECM1, ECT2, EDC4, EEF1A1, EEF1B2, EEF1G, EEF2,
EFCAB12, EHMT1, EIF1, EIF1AD, EIF1B, EIF3I, EIF4A1, EIF4A2, EIF4EBP3, EIF5, ELAC2, ELMO3, EMC9, EME2, EMG1, ENY2, EPB41L4A-AS1, EPN1, EPPK1, ERCC3, EXOSC4, EXOSC6, FAM131A, FAM174C, FAM217B,
FAM50A, FARP2, FASN, FASTKD2, FAU, FBRS, FBXL6, FBXO22, FBXO22-AS1, FBXW4P1, FBXW5, FCER1G, FERMT3, FKBP4, FLJ23867, FLJ33065, FLJ40852, FOS, FOXA1, FREM2, FREY1, FTH1, FTH1P3, FTSJ3, FUBP3, FZD5,
GABARAP, GABARAPL2, GALNT4, GANAB, GAPDH, GAS5, GATA3, GCN1, GDI1, GDPD3, GET4, GFM1, GFUS, GHRLOS, GIGYF1, GMPPB, GNB5, GNL3, GPAA1, GPN2, GPR21, GPS2, GPT, GPX1, GRAMD2A,
GRINA, GTPBP6, GZF1, H2AX, H2AZ1, H3-3B, H4C12, H4C9, HACL1, HAPSTR1, HCLS1, HDDC2, HDHD3, HEBP2, HECTD3, HIF1A-AS2, HIRIP3, HLA-E, HMCES, HMGB2, HMGN1, HMGN2, HNRNPA1, HNRNPA1P10, HNRNPAB,
HNRNPH1, HNRNPU, HPS1, HPS6, HSH2D, HSP90AB1, HSPA5, HSPA8, HSPB1, HTRA2, HYOU1, HYPK, IDH3B, IFFO1, IGFLR1, IGSF3, IK, IKBKG, ILF2, IMP4, IMPDH2, INE1, INPP5E, INTS1, IPO4,
IQCK, IQCN, IREB2, IRF2BP2, IRF9, IRS1, IRX2, ISCA2, ISCU, ITGA10, ITGB7, IZUMO1, JMJD8, JRK, JTB, KAT14, KAT5, KAT8, KBTBD4, KCNK7, KCNRG, KDM6B, KHDC4, KIF22, KLF4,
KLHDC4, KMT2D, KPNA2, KRT10-AS1, KRT18, KRT19, KRT8, KRTCAP3, LAG3, LARP4B, LCOR, LEAP2, LENG9, LGALS8-AS1, LHB, LIME1, LINC00852, LINC02878, LINC03124, LITATS1, LLGL2, LOC100128338, LOC100128361, LOC100129034, LOC100129046,
LOC100129716, LOC100130197, LOC100130348, LOC100130357, LOC100130705, LOC100132724, LOC100190939, LOC100216546, LOC100271836, LOC100272217, LOC100288778, LOC100289019, LOC100289511, LOC100505624, LOC100505658, LOC100505815, LOC100506046, LOC100506134, LOC100506314, LOC100506321, LOC100506548, LOC100506649, LOC100506939, LOC100506994, LOC100507034,
LOC100507062, LOC100507117, LOC100507331, LOC100507577, LOC100527964, LOC127841, LOC144438, LOC148413, LOC221442, LOC256880, LOC283624, LOC284009, LOC285456, LOC401320, LOC401980, LOC440600, LOC641367, LOC642852, LOC644961, LOC646862, LOC728024, LOC729603, LOC93622, LRRC73, LRRN4CL,
LRSAM1, LSM14B, LTB4R, LTB4R2, LTV1, LYRM2, LYSET, MAB21L2, MAD1L1, MAF1, MAMDC4, MAML1, MAN2A2, MAN2C1, MAP4K2, MARS1, MAZ, MBD1, MCCD1, MCM2, MCM7, MCM9, MCTS2, MDH1B, MED10,
MED22, METTL1, METTL25, MFSD11, MGC16142, MGC16275, MIF, MIF-AS1, MIR101-2, MIR103A1, MIR103B1, MIR106B, MIR107, MIR1178, MIR1204, MIR1206, MIR1207, MIR1224, MIR1226, MIR1229, MIR1234, MIR1236, MIR1238, MIR1248, MIR125A,
MIR1266, MIR1276, MIR1278, MIR1279, MIR1282, MIR1291, MIR1292, MIR1304, MIR1306, MIR141, MIR144, MIR1469, MIR150, MIR1539, MIR15B, MIR16-2, MIR186, MIR1914, MIR200C, MIR21, MIR22, MIR2276, MIR23A, MIR23AHG, MIR23B,
MIR24-1, MIR24-2, MIR25, MIR26A2, MIR26B, MIR27A, MIR27B, MIR2861, MIR302A, MIR302B, MIR302C, MIR302D, MIR3064, MIR3074, MIR30B, MIR30C1, MIR30D, MIR30E, MIR3127, MIR3130-1, MIR3130-2, MIR3136, MIR3138, MIR3145, MIR3146,
MIR3162, MIR3177, MIR3187, MIR3192, MIR32, MIR324, MIR328, MIR339, MIR33A, MIR33B, MIR34A, MIR3609, MIR3614, MIR3618, MIR3620, MIR3653, MIR3654, MIR3655, MIR3656, MIR3658, MIR3662, MIR367, MIR374A, MIR3918, MIR3940,
MIR3960, MIR4292, MIR4305, MIR4326, MIR4426, MIR4429, MIR4446, MIR4461, MIR4467, MIR4498, MIR4517, MIR451A, MIR451B, MIR4530, MIR4633, MIR4639, MIR4644, MIR4647, MIR4648, MIR4653, MIR4654, MIR4656, MIR4658, MIR4664, MIR4668,
MIR4680, MIR4685, MIR4688, MIR4690, MIR4691, MIR4700, MIR4701, MIR4706, MIR4709, MIR4712, MIR4720, MIR4721, MIR4722, MIR4723, MIR4730, MIR4732, MIR4737, MIR4742, MIR4745, MIR4748, MIR4758, MIR4760, MIR4775, MIR4784, MIR4797,
MIR4800, MIR4804, MIR489, MIR5047, MIR545, MIR548K, MIR555, MIR556, MIR558, MIR559, MIR590, MIR593, MIR600, MIR600HG, MIR602, MIR611, MIR612, MIR614, MIR621, MIR623, MIR629, MIR630, MIR636, MIR645, MIR647,
MIR653, MIR661, MIR663B, MIR671, MIR7-1, MIR877, MIR922, MIR93, MIR937, MIR938, MIR939, MIR941-1, MIR941-2, MIR941-3, MIR941-4, MIR942, MIR943, MIR98, MIR99B, MIRLET7A1, MIRLET7D, MIRLET7E, MIRLET7F1, MIRLET7F2, MIRLET7G,
MIS12, MLLT10P1, MLPH, MOAP1, MPP4, MPST, MRFAP1, MRGBP, MRI1, MROH6, MRPL15, MRPL20, MRPL24, MRPL36, MRPL43, MRPL49, MRPL53, MRPL55, MRPL9, MRPS2, MRPS21, MRPS26, MRPS34, MSH4, MTERF2,
MTRNR2L2, MTRNR2L3, MUTYH, MVP, MXD1, MYL6, MZB1, N4BP2L2, NADSYN1, NAPRT, NAT14, NAXE, NBPF10, NCKIPSD, NDUFA2, NDUFB4, NDUFS1, NDUFS3, NECAB3, NFKBIA, NGDN, NHP2, NKIRAS1, NMD3, NOP14-AS1,
NOP2, NOP56, NOP9, NOXRED1, NPC2, NPM3, NPPA-AS1, NR1H2, NRAS, NRF1, NRN1L, NT5C, NUCLEOLIN, NUDCD1, NUP210L, NUP37, OAZ3, OCLM, OGG1, OLFML3, ORC1, ORMDL2, OS9, OSBPL7, OSGEP,
P2RY11, P2RY12, PA2G4, PA2G4P4, PABPC1L, PACS1, PAQR6, PARD6B, PARP2, PARPBP, PBRM1, PCDHA12, PCDHGC4, PCDHGC5, PCGF1, PCNX3, PCYT2, PDAP1, PDCD2, PDCL, PDF, PEX11B, PEX16, PGBD3, PHB1,
PHB2, PHF23, PHLPP2, PHPT1, PHYKPL, PIAS3, PIERCE1, PIGC, PIK3C2B, PIP4K2B, PIP4P1, PLEKHA6, PLK2, PLP2, PLXNA1, PLXNB1, PMS2CL, PNMA1, PNN, POFUT2, POFUT4, POGK, POLE3, POLG, POLG2,
POLR2H, POLR3C, POLR3K, POP5, POTEKP, PPAN, PPAN-P2RY11, PPDPF, PPIEL, PPIF, PPIL6, PPP1R15A, PPP1R35, PPP1R3D, PPP4R1L, PPP4R2, PRAG1, PRELID1, PRMT6, PRO0611, PRPF38A, PRPF6, PRPF8, PRRC2B, PRRT2,
PRSS53, PSMB4, PSMB6, PSMB7, PSMC3, PSMC5, PSMD2, PSMD6, PSME1, PSPH, PTPRA, PTPRCAP, PUF60, PUM2, PYCR2, PYGO2, RAB22A, RAB24, RAD23A, RAE1, RAN, RBM15, RBM15B, RBM23, RBM3,
RBM39, RBM4, RBM42, RBM4B, RBM5, RBM5-AS1, RBM8A, RBMX, RC3H1, RCCD1, RER1, RETREG2, RFWD3, RILP, RING1, RIPK1, RIT1, RMDN1, RNASEH2C, RNF167, RNF181, RNF31, ROCK1P1, ROGDI, RPL10,
RPL11, RPL12, RPL13, RPL13A, RPL13AP5, RPL14, RPL15, RPL18, RPL18A, RPL22L1, RPL26, RPL28, RPL29, RPL31, RPL32, RPL34, RPL35, RPL35A, RPL36AL, RPL37, RPL37A, RPL38, RPL4, RPL6, RPL7,
RPL7A, RPLP0, RPPH1, RPS10, RPS10-NUDT3, RPS11, RPS12, RPS13, RPS14, RPS15, RPS15A, RPS16, RPS19, RPS20, RPS21, RPS24, RPS25, RPS26, RPS27, RPS27A, RPS29, RPS3, RPS4X, RPS5, RPS6,
RPS9, RPSA, RSKR, RSRP1, RTCA, RUSC1, SACK1H, SAMD1, SAP25, SARNP, SCAMP3, SCARNA10, SCARNA11, SCARNA12, SCARNA14, SCARNA15, SCARNA16, SCARNA20, SCARNA21, SCARNA22, SCARNA27, SCARNA3, SCARNA4, SCARNA5, SCARNA6,
SCARNA7, SCARNA8, SCARNA9L, SCD, SCRIB, SDHAF2, SDR39U1, SEC14L1, SEC31A, SEC61A1, SEC61B, SECISBP2, SELENOH, SEMA3C, SERF2-C15ORF63, SERINC4, SERTAD3, SETDB1, SETX, SF3B4, SFXN4, SGPL1, SH3BGRL3, SHARPIN, SIKE1,
SIPA1, SLC20A1, SLC23A3, SLC25A11, SLC25A5, SLC25A5-AS1, SLC25A6, SLC27A3, SLC2A4RG, SLC35A4, SLC35B1, SLC35B2, SLC35H1, SLC38A2, SLC3A2, SLC50A1, SLC52A2, SLC9A3-OT1, SMARCD1, SMCR8, SMIM7, SMNDC1, SMPD2, SMPD4, SNAP47,
SNAPC4, SNAPC5, SNHG1, SNHG12, SNHG15, SNHG20, SNHG29, SNHG7, SNORA1, SNORA10, SNORA11, SNORA12, SNORA13, SNORA15, SNORA16A, SNORA16B, SNORA17A, SNORA17B, SNORA18, SNORA19, SNORA20, SNORA21, SNORA22, SNORA23, SNORA25,
SNORA27, SNORA28, SNORA29, SNORA2A, SNORA2B, SNORA2C, SNORA30, SNORA31, SNORA32, SNORA33, SNORA36A, SNORA38, SNORA38B, SNORA3A, SNORA3B, SNORA4, SNORA40, SNORA41, SNORA44, SNORA46, SNORA48, SNORA49, SNORA50A, SNORA50C, SNORA51,
SNORA52, SNORA53, SNORA54, SNORA55, SNORA56, SNORA57, SNORA5A, SNORA5B, SNORA5C, SNORA6, SNORA61, SNORA62, SNORA63, SNORA64, SNORA65, SNORA66, SNORA67, SNORA68, SNORA69, SNORA70, SNORA70D, SNORA71A, SNORA71B, SNORA71C, SNORA71D,
SNORA72, SNORA74B, SNORA75, SNORA79, SNORA7A, SNORA7B, SNORA8, SNORA80A, SNORA80E, SNORA81, SNORA9, SNORD10, SNORD100, SNORD101, SNORD102, SNORD103A, SNORD103B, SNORD103C, SNORD105, SNORD105B, SNORD11, SNORD110, SNORD111, SNORD111B, SNORD117,
SNORD119, SNORD11B, SNORD12, SNORD121A, SNORD121B, SNORD125, SNORD126, SNORD127, SNORD12B, SNORD12C, SNORD138, SNORD139, SNORD15A, SNORD15B, SNORD16, SNORD18A, SNORD18B, SNORD18C, SNORD19, SNORD19B, SNORD1A, SNORD1B, SNORD2, SNORD20, SNORD21,
SNORD22, SNORD23, SNORD24, SNORD25, SNORD26, SNORD27, SNORD28, SNORD29, SNORD30, SNORD31, SNORD32A, SNORD33, SNORD34, SNORD35A, SNORD35B, SNORD36A, SNORD36B, SNORD36C, SNORD37, SNORD38A, SNORD38B, SNORD41, SNORD42A, SNORD42B, SNORD44,
SNORD45A, SNORD45B, SNORD46, SNORD47, SNORD48, SNORD49A, SNORD49B, SNORD4A, SNORD4B, SNORD5, SNORD51, SNORD52, SNORD53, SNORD54, SNORD55, SNORD56, SNORD57, SNORD58A, SNORD58B, SNORD58C, SNORD59A, SNORD59B, SNORD6, SNORD61, SNORD62A,
SNORD62B, SNORD63, SNORD65, SNORD66, SNORD67, SNORD68, SNORD69, SNORD70, SNORD71, SNORD72, SNORD73A, SNORD74, SNORD75, SNORD76, SNORD77, SNORD78, SNORD79, SNORD8, SNORD80, SNORD81, SNORD82, SNORD83A, SNORD83B, SNORD86, SNORD87,
SNORD88A, SNORD88B, SNORD88C, SNORD89, SNORD9, SNORD90, SNORD91A, SNORD91B, SNORD92, SNORD94, SNORD97, SNORD98, SNORD99, SNRNP200, SNRNP25, SOX15, SP1, SPACA6, SPATA32, SPATA46, SPHAR, SPHK2, SPSB2, SPTSSB, SRCAP,
SRPRA, SRRT, SRSF1, SRSF2, SRSF5, SRSF6, SRSF7, SSBP1, SSH3, STPG4, STUB1, STYX, SUMF2, SUMO1P3, SUMO4, SUPT16H, SURF1, SURF2, SURF6, SYCE1L, SYVN1, TAF10, TAF4, TAF7, TANC2,
TARDBP, TCEAL3, TCF20, TDP1, TET3, TFDP1, THBS1, TIGD5, TIMM10B, TINF2, TIPARP-AS1, TLCD1, TLCD2, TM7SF2, TMED9, TMEM106C, TMEM120A, TMEM127, TMEM132A, TMEM179B, TMEM18, TMEM183A, TMEM183BP, TMEM223, TMEM230,
TMEM234, TMEM81, TMEM86B, TMEM88, TMOD4, TOMM40, TOMM6, TONSL, TOP3A, TOR1A, TPT1, TRAPPC14, TRAPPC4, TRAPPC5, TREX1, TRIP13, TRMT112, TRPV1, TSC22D2, TSPAN31, TSPYL5, TSSC4, TSSK4, TST, TSTD1,
TTLL3, TTYH2, TUBA1B, TUBB4B, TUBGCP6, TUFM, TUSC2, TWNK, TXNIP, TXNL4B, TXNRD3, TYK2, TYRO3P, UAP1L1, UBB, UBC, UBE2C, UBE2G2, UBE2S, UBFD1, UBL4A, UCK1, UCP2, UFM1, UFSP1,
UNC119, UQCC2, USF2, USP20, UTP14A, UTP14C, VAMP2, VAMP5, VAPB, VCP, VCPKMT, VIPAS39, VPS39, WDR1, WDR55, WDR5B, WDR73, WDR77, WDR97, WFIKKN1, XBP1, YJEFN3, YPEL3, YRDC, YTHDF1,
ZBED6, ZBED8, ZBTB24, ZBTB3, ZBTB37, ZBTB39, ZBTB6, ZC2HC1B, ZC3H12A, ZDHHC9, ZFAND2B, ZFAS1, ZFP36, ZFPL1, ZGPAT, ZIC1, ZMAT2, ZMYND19, ZNF211, ZNF217, ZNF281, ZNF319, ZNF383, ZNF397, ZNF408,
ZNF513, ZNF544, ZNF564, ZNF567, ZNF581, ZNF609, ZNF646, ZNF654, ZNF668, ZNF740, ZNF768, ZNFX1, ZNHIT2, ZPR1, ZSCAN12P1, ZSWIM1, ZWILCH, ZWINT
